Organism: Rattus norvegicus
Source: Alliance of Genome Resources disease annotations
Evidence codes: IEA electronic annotation

Associated genes (6):
- Rps15a (ribosomal protein S15a): implicated via orthology, IEA based on RPS15A (Hsa)
- Rps15a-ps3 (ribosomal protein S15a, pseudogene 3): implicated via orthology, IEA based on RPS15A (Hsa)
- Rps15a-ps9 (ribosomal protein S15a, pseudogene 9): implicated via orthology, IEA based on RPS15A (Hsa)
- Rps15al2 (ribosomal protein S15A-like 2): implicated via orthology, IEA based on RPS15A (Hsa)
- Rps15al4 (ribosomal protein S15A-like 4): implicated via orthology, IEA based on RPS15A (Hsa)
- Rps15al7 (ribosomal protein S15a like 7): implicated via orthology, IEA based on RPS15A (Hsa)

Disease: Diamond-Blackfan anemia 20
A Diamond-Blackfan anemia that has material basis in heterozygous mutation in the RPS15A gene on chromosome 16p12.3.
Identifier: DOID:0111891
Synonyms: DBA20; RPS15A-related Diamond-Blackfan anemia
Parent terms: is a autosomal dominant disease; is a Diamond-Blackfan anemia
